Transcription factor: ZNF610 (zinc finger protein 610)
Species: Homo sapiens
Database: ChEA3 tissue library, all tissues
Content: genes co-expressed with the factor in samples of this tissue

Co-expressed genes (300):
AKR1B10P1, ABC7-481722F1.1, SUCLG1, S100A5, PFN1P3, UBE2V1P1, GBX1, TM2D1, GPR19, CCNB1IP1, CCDC32, PPP2R3C, MAGI2, PTMAP1, RP11-62J1.3, PRR13P2, SYT9, CNOT7, HSF5, RP1-76C18.1, DCDC1, DDX25, ZHX1, SLC60A2, ZNF91,
FGF9, RP4-566D2.1, REM2, BEX4, AC007394.3, MAGEH1, SEPHS1P4, AC009014.3, AP000619.5, CCER2, KRT18P55, ANKRD30BP2, USHBP1, DIABLO, ERICH2, MLLT11, TRIM49B, PFN1P8, CFAP97D1, ADAD1, ZNF785, AGBL3, ZBTB8B, USP11, C12orf60,
MARCHF5, MORF4L2, TMC7, ZNF286B, CTC-281F24.3, ZDHHC15, PIP5KL1, TMEM105, IGHVII-30-43, EPM2AIP1, FUNDC1, LINC02210, RP11-597G23.1, N4BP2, OLA1P3, CH17-60O17.11, IGHVII-44-2D, KCTD6, CKS2, WSB1, NREP, RP11-484L7.2, TCF23, TUBA1A, JAM2,
CD200, KLHDC2, P2RX3, RP11-15G8.1, DBT, CABP4, GPM6A, WDR19, MAGI3, WDR54, RP11-209M4.1, IMMP1L, CDRT4, ZNF713, TUT4, PRMT3, ZNF567, RP11-515E23.1, TMEM213, SPACA7, PPP5D1P, RUFY2, ABC7-42418200C9.1, ANKRD45, YWHAQP5,
AC110926.4, PDE6A, DNM1P34, AP006285.1, AP006285.2, TEX35, SCHIP1, MYCBPAP, EIF3EP2, DNAJC18, CRYZL1, AL354828.2, CFAP74, GTF2IRD2, PACRGL, SIMC1, SCN1A, C12orf76, CRPPA, CEACAM22P, ABCB9, FBXW12, MYT1L, MYO18A, ZNF559-ZNF177,
ZNF19, BNIP3P37, RP11-762H8.2, VWA5B1, CA5A, RPS6KA5, TRIM73, MORN3, GRAMD4P3, ZNF677, NPFFR1, ZNF569, PAAF1, RUNDC3B, NR5A2, ID4, PKD2L2, CIBAR1P2, FOXL2NB, SRGAP3, RP11-566K19.12, KCNA7, ZNF99, GDPD1, ACBD7,
NDUFA5P3, CHRNB4, GABRG3, AC027612.3, SUCLG2P4, C2orf92, RP11-2I17.1, HUNK, UBE2Q2P2, PHYHD1, RP11-290L7.3, TIA1, HCAR1, DIO2, SMIM31, AP4S1, CLVS1, ZBTB8A, ZBTB3, SAG, ARMH4, CLHC1, RP11-455G16.1, AC005176.2, ALG11,
FMC1, ZNF674, RP11-169L17.3, RP11-646I6.3, PRR19, ATCAY, AC016712.1, PRSS27, POU3F3, CCDC90B, FAM227A, ATP1A4, ABCA17P, CEP112, PLEKHD1, CATSPERG, PSMD14, AL365202.1, C2orf81, TBC1D12, CTD-2542C24.2, PTGES3L, MAP1B, ZNF627, AMZ2,
ZNF620, FZD3, SPAAR, SPMIP5, PABPC1P11, ZNF726, P2RX5-TAX1BP3, BNIP3, RP11-58E21.1, RNFT2, ZNF625, RP5-961K14.2, MPC1, PKD1L2, TOP3BP1, RO60, LDHAL6CP, ZNF793, GRM6, ZNF566, AC074019.2, LHFPL5, IZUMO2, MORF4L1, SMIM11B,
PCDHB2, CFAP92, CMB9-22P13.1, SMIM8, RP11-93K22.1, PTBP2, CXADR, METTL6, INGX, KCNJ5, CIMIP5, ZNF843, MKRN9P, POLN, UBE2E3, SVBP, ARL5C, C16orf95, KAAG1, TCTN2, TMEM236, TBX6, MSMO1, ATAT1, ZNF736P9Y,
AC083899.1, CALN1, ZNF714, PLIN5, HAP1, ZNF544, DDX50P1, NME6, RP11-1016B18.1, KIAA2012, MPPED2, F2RL3, SPMIP8, SPATA6L, GUSBP5, ZSWIM7, BSCL2, FAM221A, SCAI, DNAH10OS, FBXL2, NUDT11, TVP23A, CCDC27, ZNF286A,
PIGBOS1, MED17, RPGRIP1L, RP11-809N15.3, CRIPT, XX-CR54.1, RP11-153M7.3, ZFHX4, FBXL20, PCDHA9, CCDC92B, RP11-492D6.3, SEC14L6, EXOSC7, ABC7-42404400C24.1, CRX, TNK1, IFT38, CATIP, COMMD2, GDAP1L1, ZNF738, TRIM77, TRO, POU3F4
